Organism: Xenopus tropicalis
Source: Gene Ontology annotations
Aspect: biological process
Evidence codes: IBA biological aspect of ancestor

Genes annotated directly (2):
- kpna1 (karyopherin alpha 1): involved in, IBA
- prr7 (proline rich 7 (synaptic)): involved in, IBA

GO term: postsynapse to nucleus signaling pathway
The series of molecular signals that conveys information from the postsynapse to the nucleus via cytoskeletal transport of a protein from a postsynapse to the component to the nucleus where it affects biochemical processes that occur in the nucleus (e.g DNA transcription, mRNA splicing, or DNA/histone modifications).
Identifier: GO:0099527
Synonyms: postsynaptic signaling to nucleus
Parent terms: is a postsynaptic signal transduction
